Organism: Homo sapiens
Source: Probes & Drugs

Targets (16):
- GABRA6 (gamma-aminobutyric acid type A receptor subunit alpha6): biochemical pActivity 8.0
- GABRE (gamma-aminobutyric acid type A receptor subunit epsilon): biochemical pActivity 8.0
- GABRA4 (gamma-aminobutyric acid type A receptor subunit alpha4): biochemical pActivity 8.0
- GABRG2 (gamma-aminobutyric acid type A receptor subunit gamma2): biochemical pActivity 7.82; cellular pActivity 7.82
- GABRQ (gamma-aminobutyric acid type A receptor subunit theta): biochemical pActivity 8.0
- GABRA5 (gamma-aminobutyric acid type A receptor subunit alpha5): biochemical pActivity 8.0
- GABRG1 (gamma-aminobutyric acid type A receptor subunit gamma1): biochemical pActivity 8.0
- GABRD (gamma-aminobutyric acid type A receptor subunit delta): biochemical pActivity 8.0
- GABRB2 (gamma-aminobutyric acid type A receptor subunit beta2): biochemical pActivity 8.0
- GABRP (gamma-aminobutyric acid type A receptor subunit pi): biochemical pActivity 8.0
- GABRA2 (gamma-aminobutyric acid type A receptor subunit alpha2): biochemical pActivity 7.82; cellular pActivity 7.82
- GABRB1 (gamma-aminobutyric acid type A receptor subunit beta1): biochemical pActivity 8.0
- GABRA1 (gamma-aminobutyric acid type A receptor subunit alpha1): biochemical pActivity 8.0
- GABRA3 (gamma-aminobutyric acid type A receptor subunit alpha3): biochemical pActivity 8.0
- GABRB3 (gamma-aminobutyric acid type A receptor subunit beta3): biochemical pActivity 7.82; cellular pActivity 7.82
- GABRG3 (gamma-aminobutyric acid type A receptor subunit gamma3): biochemical pActivity 8.0

Compound: PD086325
